Gene list: NHS
Species: Homo sapiens
Database: Harmonizome dataset Pathway Commons Protein-Protein Interactions
Description: Nance-Horan syndrome (congenital cataracts and dental anomalies). This gene encodes a protein containing four conserved nuclear localization signals. The encoded protein functions in eye, tooth, craniofacial and brain development, and it can regulate actin remodeling and cell morphology. Mutations in this gene have been shown to cause Nance-Horan syndrome, and also X-linked cataract-40. Alternatively spliced transcript variants encoding different isoforms have been described for this gene. [provided by RefSeq, May 2014] (NCBI Entrez Gene Database, 4810)
Link: http://www.ncbi.nlm.nih.gov/gene/4810
Set type: interacting protein
Association: protein-protein associations from low-throughput or high-throughput protein-protein interaction data
Measurement: association by data aggregation

Genes (38):
CFTR CHEK1 CKB FUS H1-1 H1-6 H2AC12 H2AC13 H2AC14 H2AC19 H2AC20 H2AC25 H2AC4 H2AC6 H2AC7 H2AJ H4C6 HNRNPA2B1 HNRNPAB HNRNPH1 HNRNPH2 HNRNPH3 HSPA5 KPNA3 KPNA4
KPNB1 NEFH RPL23 RPN1 STAT1 STAT2 TUBA1C TUBB YWHAB YWHAE YWHAG YWHAQ YWHAZ
